Set: HP_HYPOPLASTIC_HIPPOCAMPUS
Species: Homo sapiens
Database: MSigDB 2026.2.Hs, Human Phenotype Ontology
Description: Hypoplastic hippocampus. Underdevelopment of the hippocampus. []
Exact source: HP:0025517

Members (19):
- ATP1A3 (ATPase Na+/K+ transporting subunit alpha 3)
- BORCS5 (BLOC-1 related complex subunit 5)
- CAMTA1 (calmodulin binding transcription activator 1)
- CARS2 (cysteinyl-tRNA synthetase 2, mitochondrial)
- CLCN3 (Cl-/H+ antiporter 3)
- EML1 (EMAP like 1)
- GRIN1 (glutamate ionotropic receptor NMDA type subunit 1)
- MDGA2 (MAM domain containing glycosylphosphatidylinositol anchor 2)
- MTHFD1 (methylenetetrahydrofolate dehydrogenase, cyclohydrolase and formyltetrahydrofolate synthetase 1)
- NDE1 (nudE neurodevelopment protein 1)
- POU4F1 (POU class 4 homeobox 1)
- SCN1A (sodium voltage-gated channel alpha subunit 1)
- SLC35A2 (solute carrier family 35 member A2)
- STAMBP (STAM binding protein)
- TCF4 (transcription factor 4)
- TUBA1A (tubulin alpha 1a)
- VPS13A (vacuolar protein sorting 13 homolog A)
- VPS51 (VPS51 subunit of GARP complex)
- WSB2 (WD repeat and SOCS box containing 2)
